GO term: negative regulation of immune response to tumor cell
Species: Macaca mulatta
Database: Gene Ontology annotations
Description: Any process that stops, prevents, or reduces the frequency, rate, or extent of an immune response to tumor cell.
Identifier: GO:0002838
Synonyms: down regulation of immune response to tumor cell; down-regulation of immune response to tumor cell; downregulation of immune response to tumor cell; negative regulation of immune response to tumour cell
Parent terms: is a negative regulation of response to tumor cell; is a regulation of immune response to tumor cell; is a negative regulation of immune response
Regulates: negatively regulates immune response to tumor cell
Child terms with annotated genes: negative regulation of T cell mediated immune response to tumor cell (8); negative regulation of natural killer cell mediated immune response to tumor cell (2)
Aspect: biological process
Evidence codes: IEA electronic annotation

Genes annotated directly (1):
- HAVCR2 (hepatitis A virus cellular receptor 2): involved in, IEA

Further genes annotated to more specific terms (9):
AHR, CD274, IL4I1, LAG3, MAPK3, PDCD1, TGFB1, UFL1, USP5
